Disease: Corneal Infection
Species: Homo sapiens
Database: DisGeNET, all sources
UMLS: C0729777
Class: Disease or Syndrome

Score below 0.1, mostly text-mined (20):
- IL1B (interleukin 1 beta)
- CASP1 (caspase 1)
- CD14 (CD14 molecule)
- DMBT1 (deleted in malignant brain tumors 1)
- IFNG (interferon gamma)
- IL1A (interleukin 1 alpha)
- CXCR2 (C-X-C motif chemokine receptor 2)
- IL17A (interleukin 17A)
- IL18 (interleukin 18)
- MYD88 (MYD88 innate immune signal transduction adaptor)
- NECTIN1 (nectin cell adhesion molecule 1)
- S100A8 (S100 calcium binding protein A8)
- SDC1 (syndecan 1)
- TLR2 (toll like receptor 2)
- TLR4 (toll like receptor 4)
- PANX1 (pannexin 1)
- CHIA (chitinase acidic)
- SIGIRR (single Ig and TIR domain containing)
- TSLP (thymic stromal lymphopoietin)
- MXRA7 (matrix remodeling associated 7)
